Organism: Gallus gallus
Source: Gene Ontology annotations
Aspect: biological process
Evidence codes: IBA biological aspect of ancestor

Genes annotated directly (1):
- ACMSD (aminocarboxymuconate semialdehyde decarboxylase): involved in, IBA

Further genes annotated to more specific terms (21):
- AKR1A1 (aldo-keto reductase family 1 member A1)
- OCA2 (OCA2 melanosomal transmembrane protein)
- MC1R (melanocortin 1 receptor)
- CYP2AC1 (cytochrome P450, family 2, subfamily AC, polypeptide 1)
- DCT (dopachrome tautomerase)
- AS3MT (arsenite methyltransferase)
- AKR7A2 (aldo-keto reductase family 7, member A2 (aflatoxin aldehyde reductase))
- CYP1A2 (cytochrome P450, family 1, subfamily A, polypeptide 2)
- CYP2AC2 (cytochrome P450, family 2, subfamily AC, polypeptide 2)
- ASIP (agouti signaling protein)
- ARL1 (ADP ribosylation factor like GTPase 1)
- CYP2W2 (cytochrome P450, family 2, subfamily W, polypeptide 2)
- CYP1B1 (cytochrome P450 family 1 subfamily B member 1)
- CYP1A1 (cytochrome P450, family 1, subfamily A, polypeptide 1)
- SLC45A2 (solute carrier family 45 member 2)
- TYRP1 (tyrosinase related protein 1)
- TYR (tyrosinase)
- N6AMT1 (N-6 adenine-specific DNA methyltransferase 1 (putative))
- CYP2AC7 (cytochrome P450, family 2, subfamily AC, polypeptide 7)
- CYP2W1 (cytochrome P450 family 2 subfamily W member 1)
- CYP1C1 (cytochrome P450 family 1 subfamily C polypeptide 1)

GO term: secondary metabolic process
The chemical reactions and pathways resulting in many of the chemical changes of compounds that are not necessarily required for growth and maintenance of cells, and are often unique to a taxon. In multicellular organisms secondary metabolism is generally carried out in specific cell types, and may be useful for the organism as a whole. In unicellular organisms, secondary metabolism is often used for the production of antibiotics or for the utilization and acquisition of unusual nutrients.
Identifier: GO:0019748
Synonyms: secondary metabolism; secondary metabolite metabolic process; secondary metabolite metabolism
Parent terms: is a metabolic process
Child terms with annotated genes: melanin metabolic process (7); toxin metabolic process (13); polyketide metabolic process (1); secondary metabolite biosynthetic process (7)
